Organism: Homo sapiens
Source: Harmonizome dataset GO Biological Process Annotations 2015
Set type: biological process

Genes (59):
KCNC3, HTR6, RAP1B, MEF2C, RAB3GAP1, SLC18A2, SNCG, GPM6B, TOR1A, KCNMB4, RAB3A, NAPA, SNCAIP, PFN2, GFAP, STX1B, BRAF, RIMS4, SPHK1, DRD4, ASPNAT, SNCA, CPLX3, RAP1A, RAB3B,
DRD3, CPLX4, RAB5A, CHRNA3, GPER1, NTRK2, GRIK5, DRD2, NLGN1, RIMS1, PER2, NOS1, GDNF, RIMS3, SYT11, STX1A, TACR2, PRKN, UNC13B, LRRK2, SYN1, CACNA1A, SLC30A1, HCRT, DRD1,
DTNBP1, CAMK2A, NF1, NGF, STXBP1, SEPTIN5, KCNC4, UNC13A, CHRNB4

Set: regulation of neurotransmitter transport
Any process that modulates the frequency, rate or extent of the directed movement of a neurotransmitter into, out of or within a cell, or between cells, by means of some agent such as a transporter or pore. (Gene Ontology, GO_0051588)
Link: http://amigo.geneontology.org/amigo/term/GO:0051588
